Gene set: mir18a
Organism: Homo sapiens
Source: Harmonizome dataset GeneRIF Biological Term Annotations
Set type: biological term
Association: gene-biological term associations from literature-supported statements describing functions of genes
Measurement: association by literature curation
microRNA 18a. microRNAs (miRNAs) are short (20-24 nt) non-coding RNAs that are involved in post-transcriptional regulation of gene expression in multicellular organisms by affecting both the stability and translation of mRNAs. miRNAs are transcribed by RNA polymerase II as part of capped and polyadenylated primary transcripts (pri-miRNAs) that can be either protein-coding or non-coding. The primary transcript is cleaved by the Drosha ribonuclease III enzyme to produce an approximately 70-nt stem-loop precursor miRNA (pre-miRNA), which is further cleaved by the cytoplasmic Dicer ribonuclease to generate the mature miRNA and antisense miRNA star (miRNA*) products. The mature miRNA is incorporated into a RNA-induced silencing complex (RISC), which recognizes target mRNAs through imperfect base pairing with the miRNA and most commonly results in translational inhibition or destabilization of the target mRNA. The RefSeq represents the predicted microRNA stem-loop. [provided by RefSeq, Sep 2009] (NCBI Entrez Gene Database, 406953)

Genes (16):
MIR193B MIR18B ESR1 HNRNPA1 MIR206 MIR18A KRAS ATM CCN2 NEO1 TP53 NOTCH1 SMAD2 MIR302C NFKB1 MIR29A
